Disease: torsion dystonia 4
Species: Homo sapiens
Database: Rat Genome Database disease ontology annotations
Description: A dystonia that is characterized by progressive laryngeal and cervical dystonia (onset in the second to third decade of life) followed by involvement of other muscles, such as the neck or limbs that has material basis in autosomal dominant inheritance of heterozygous mutation in the tubulin beta 4A class IVa (TUBB4A) gene on chromosome 19p13.
Identifier: DOID:0090041
Synonyms: dystonia musculorum deformans 4; DYT4; hereditary whispering dysphonia; torsion dystonia 4, autosomal dominant; torsion dystonia 4, autosomal dominant type
Parent terms: is a autosomal dominant disease; is a Voice Disorders; is a Dystonia Musculorum Deformans
Evidence codes: EXP inferred from experiment; IAGP association of genotype and phenotype

Genes annotated directly (1):
- TUBB4A (tubulin beta 4A class IVa): EXP from CTD; IAGP from ClinVar; IAGP from OMIM; 7 more
